SPZ1 (spermatogenic leucine zipper 1)
Homo sapiens, ChEA3 tissue library, hematopoietic

Content: genes co-expressed with the factor in samples of this tissue

Co-expressed genes (300):
TYRL RP11-432M8.21 RP11-185J20.2 OR5D13 FAM8A3P SIGLEC16 TMEM114 RPL26P9 EZH1 RAB24 FAR1P1 ARMH3 PIGO RP1-300I2.2 C1QTNF5 HDAC3 VIPR1 RP11-113D6.3 OTC MTND6P19 CUL5 ANKFY1 DNPEP LILRB3 RP11-452K12.6
RPL7AP25 CENPP OR52R1 OR51E1 OR51F1 RP11-18B16.1 OR51A8P GRSF1 NCSTNP1 ZNF408 OR51G1 OR8B7P USP9YP25 PCDHA3 PCDHA7 RP11-185N2.1 DNAH5 YIPF4 RP11-790I12.6 PCDHB12 OR9N1P KLK12 RP11-512G4.1 SBSN ZDHHC7
SPINK7 RP11-1325J9.1 KLK3 RP11-360O19.5 RP4-730D4.1 AC009963.6 KLK2 ADAP2 CWH43 RAP1BP1 RP11-386M24.5 CBX3P8 FMO4 CDY19P SHOC1 PCDHGB1 OR4A2P KCNG3 PIK3AP1 RFPL4AP6 CAMK2N1 CLDN8 MARK2P15 PCDHAC1 RP1-27C22.1
OR51F2 LMBR1L TYK2 SLC43A2 CPNE4 AMACR PATL1 IL4R SGTB MMP26 UBE2FP2 ARFGEF3 SIGLEC17P FAM151B GIMAP5 TMEM184B AKAP9 TAS2R6P USP9YP6 STEAP1 CTC-412M14.6 ZBTB7A AMELX DNAH8 RP11-64K7.1
UGT2B24P DEFB108B POTEJ RASSF10 RP11-22B10.3 SLC45A2 RECK PCDHA1 ST6GALNAC5 FOLH1 PCDHA13 RP5-1173P7.1 RP11-1J11.1 AIDA LDHAL6EP SLC25A6P5 MTCO3P39 STAT2 RELB RPL21P107 CDC50B PCDHA6 CDC42EP4 RP11-338O1.3 RPS15AP34
SCAMP4 AP1S2 AVL9 UGT2B25P MTCO3P2 KLHL20 STEAP2 L1TD1 AR KRTAP26-1 MTAPP2 RAF1 RP11-638I2.10 MTCO1P55 CTB-95D12.1 TMPRSS4 PABPC1L2B AC105342.1 MTCO1P28 CARF SLC4A4 P3H2 NXPE2P1 RPL7P16 LPCAT4
ULK3 USP9YP4 NEDD4 FAM229A FOXA1 TTC6 NPM1P48 AC004022.8 EPPIN SIK3 NBPF9 TGM4 HPRT1P1 ATAT1 WNK3 ACTBP7 OR4F6 RP5-905H7.4 OR51C4P NATP RP11-361A23.1 OR10B1P RP4-810F7.1 AC037482.2 KRT19P6
RP11-565H13.3 CICP19 PRSS58 FAM13B FTMT RP11-463O9.1 DYNLRB2 AC008522.1 RP11-633G11.1 OR9A3P SPATA31D3 AC002366.3 RP1-272E8.2 TNIP2 FSD1 OR9A1P PICK1 MTND1P23 CTD-2651C21.3 CALM1P1 TET2 GMCL2 LYPLA2P3 KIF21A OR7E110P
NPM1P13 OFD1P9Y PCDHB3 MYL12BP3 NLRP11 DMXL1 RGL2 ARHGAP9 MRTFA OR52Y1P SMIM21 ACTL11P OR51C1 RP11-347C12.12 CCL15 ATP2C1 SMG1P7 RAB6C CENPI SLC12A9 HSBP1L1 SEMA3E NBPF21P OR51A5P RP11-142C4.4
CYP2W1 ARHGEF10L TBC1D12 AC006486.9 MYL6P4 DUX4L37 PCDHGB3 YBX1P9 RINL TRPM1 RP11-382D8.3 STK24 RPL37P3 HOOK3 STX19 TSPAN1 MTND4LP1 SMCO3 RP11-403I13.4 RPS12P26 TRPC3 CH17-219N22.1 MICOS10P4 G6PC2 FUT1
RP11-10A14.8 RENBP OPHN1 ZNF346 NCF1 SLC9A7P1 PCDHB18P EPB41L3 AIMP1P2 SLC68A2P RP11-292B8.2 DAPK1 PURA RP11-726G23.12 RP11-718B12.1 TMEM45A TMEM106A PRR15L RP11-215H18.5 SHF TAOK3 CNTN3 VN1R25P ORMDL1 CDY1B
KPNA5 MORC4 SLC38A11 BMPR2 OR51F3P DCAF6 SSTR1 ZNF840P MEP1A PGAM5P1 RP11-61D1.3 PCDHB5 ST8SIA6 PMEPA1 RP11-549L6.2 VN1R37P MTND4P3 DIO1 SLC30A4 MTNR1B AC078899.1 DAZ2 GFPT1 MAPK10 TGIF2P1
